Disease: autosomal recessive spinocerebellar ataxia 26
Species: Mus musculus
Database: Alliance of Genome Resources disease annotations
Description: An autosomal recessive cerebellar ataxia that has material basis in compound heterozygous mutation in the XRCC1 gene on chromosome 19q13.
Identifier: DOID:0080260
Synonyms: SCAR26
Parent terms: is a autosomal recessive cerebellar ataxia
Evidence codes: IEA electronic annotation

Associated genes (1):
- Xrcc1 (X-ray repair complementing 1): implicated via orthology, IEA based on XRCC1 (Hsa)
